Transcription factor: ZNF319 (zinc finger protein 319)
Species: Homo sapiens
Database: ChEA3 tissue library, all tissues
Content: genes co-expressed with the factor in samples of this tissue

Co-expressed genes (300):
MTCO2P2, AC016727.3, CTD-2651B20.2, EEF1B2P5, AC133141.1, AC011753.6, AC083863.5, RP11-8P13.1, RP11-356O24.1, FMNL1, ARRB2, RPL7P2, CTD-3105H18.5, ZDHHC18, AC079767.3, WAS, RP11-618K16.4, RP4-740C4.5, CSK, SMAP2, GMIP, VSIR, COX7BP1, GRK2, VASP,
NADK, ATP5PBP3, SBNO2, PPP1R18, EIF1P5, MYO1F, ABTB1, HCLS1, ADAM8, GNAI2, ARAP1, EFHD2, TGFB1, ADGRE5, LILRB3, XPO6, MUC7, AP5B1, NFAM1, SUN2, SPI1, NDUFB4P3, NCF1B, NBEAL2, AC017078.1,
MUC22, SPRR3, ELF4, PIK3R5, YPEL3, FPR1, RIN3, ZYX, LRP10, PPM1M, CHST15, CORO1A, HCK, FBRS, ARHGAP45, ARHGEF2, MMP25, PACS1, RASSF5, MPND, KRT78, GPSM3, ITGAX, SH3BP1, SHKBP1,
CXCR1, ARHGAP30, PRMT2IP, HLA-B, TRAPPC14, STAT6, TAGAP, CSF2RB, ZNF865, ABCA7, ARHGAP27, TCIRG1, RP11-156G14.6, FGR, GRK6, AMBRA1, APOBR, CFP, AF224669.3, ADGRG3, CEACAM3, R3HDM4, PPP1R9B, FAM53B, NCF1,
RTP1, AKNA, TNFRSF10C, MED25, STK40, RPS6KA1, RP11-269M20.1, RNF166, RAB43, KLF13, IGSF1, PXN, RAC2, LRRC25, RP11-449H3.2, THEMIS2, GLT1D1, TICAM1, PIK3CD, SIGLEC5, CRNN, COTL1, AVEN, ARHGEF1, ARL8A,
HLA-E, HLA-C, RARA, IL17RA, WDTC1, GNB2, NCF1C, CXCR2, SELPLG, CRTC2, FRAT1, RXRA, P2RY13, ICAM3, SECTM1, MYO9B, PLCB2, CYTH1, DOK3, NCF2, MOB3A, EHBP1L1, ALOX5, PTPN6, PRKCD,
ZNF746, ELL, FGD3, BCL3, SH3BP5L, LRCH4, AC018755.18, RP1-52D1.1, RP11-302F12.1, AC019084.7, BCL6, MAPKAPK2, SIPA1, RP4-758J24.4, TLR2, ARHGAP4, MXD1, CDC42SE1, PBX2, TFE3, HLA-A, SIRPB1, FKBP8, LAPTM5, OSCAR,
CYTH4, RAB5C, STXBP2, SIRPB2, C5AR1, CSF3R, TYK2, TMEM127, ARHGAP9, SIGLEC14, FAM157A, TNFRSF1B, MAP3K3, TREML2, RASGRP4, ZNF710, PHC2, CTDSP1, AC004129.9, VPS37C, DGKQ, RP11-429A20.2, PPP6R1, RP11-673D15.9, EVI2B,
ISY1-RAB43, NOD2, IMPDH1, SETD1B, OGFR, LSP1, DPEP2, RGS14, PILRA, MIDN, DYSF, KDM6B, CCDC88B, RP11-841C19.1, PLEKHO2, INSM2, DEF8, DENND4B, GIMAP8, ARHGEF18, LILRA1, PREX1, CCDC97, TMEM8B, NLRC5,
PNPLA6, PROK2, PTAFR, NCF4, UBALD2, RELT, TLR8, LITAF, RAB35, WIPF1, RP11-490D19.8, HRH2, LILRB2, ATG16L2, DEF6, KLF2, MBD2, CIC, AQP9, SEPTIN9, MCL1, LCP1, MSRB1, FPR2, UPF1,
ANXA11, STX11, RHOG, NLRP1, TRIM25, TLR9, MBOAT7, BAG6, KDM2A, IL4R, TFEB, SIGLEC9, MGAT1, UNC93B1, MARK2, ANAPC2, SLC12A9, CSNK1G2, RAPGEF1, RASAL3, TEPSIN, SHISA5, STAT5B, DHX34, DCAF15,
VNN2, UBA52P7, TLN1, UBN1, GIMAP1, RIPOR2, ITGAM, UNC13D, PTK2B, HK3, RASGRP2, ATXN7L1, GIMAP1-GIMAP5, PICALM, RASSF2, FCGR3B, RPS4XP10, KLF16, CD300LB, EHD1, RP4-535B20.2, TREM1, LYN, MICOS10P3, CHPF2
